ZNF780B (zinc finger protein 780B)
Homo sapiens, DoRothEA, low-confidence levels D and E

Confidence scale: A (highest, curated) to E (lowest, predicted from motifs or co-expression)

Confidence E, positive mode of regulation (369):
AAAS, AARS2, AASDH, ABCC10, ABCC5, AFG1L, AK9, ANKAR, ANKRD26, AP3M2, ARHGEF33, ARL6, ASB3, ATM, ATP2C1, ATXN3, BAZ2B, BBS1, BET1, BRCA1, C11orf65, C19orf44, C2CD3, C2CD5, CARD8,
CARF, CASP8AP2, CBFA2T2, CCDC125, CCDC14, CCDC154, CCDC30, CCDC66, CCDC7, CCNA2, CCS, CDK20, CEP135, CEP152, CEP162, CEP250, CEP290, CEP43, CEP44, CEP97, CFAP44, CFAP70, CIBAR1, CLDN12, CLDN18,
CLHC1, CMC1, COMMD10, CRIPT, CRLF3, CYP4V2, CYSLTR1, DBF4B, DCAF17, DDX17, DMTF1, DNAAF10, DNAAF11, DNASE1, DOC2A, DUSP19, DZIP3, E2F5, ECHDC2, EFCAB7, ELP1, ENTPD1, EPG5, EPHX2, EPM2AIP1,
ERCC6, ERI2, ERMP1, FAM149B1, FAM156A, FAM185A, FAM186A, FAM227B, FAM47E, FASTKD1, FGFR1OP2, FMO4, FNTA, FOCAD, FRA10AC1, GABPB2, GALK2, GALT, GGCX, GIN1, GLIPR1L2, GOLGA8N, GOLGA8R, GOPC, GPALPP1,
GPR135, GPRASP3, H2BC18, H2BC26, HEATR6, HEMK1, HEMK2, HIKESHI, HNRNPA2B1, HP1BP3, ICE2, IFT172, IFT46, IFT80, IGIP, ING5, INO80E, INTS3, INTS8, INTU, INVS, ITFG2, JMJD7-PLA2G4B, JRKL, KCTD7,
KIAA0753, KIF27, KIF3A, KLC4, KLHDC1, KRABD4, KRIT1, L3MBTL1, LEAP2, LHX4, LIG4, LMAN2L, LRRC37A2, LRRC37A3, LYRM7, MAK, MATR3, MCMDC2, METAP1D, METTL25, METTL4, MPHOSPH8, MPHOSPH9, MRPL46, MRPS5,
MSH4, MTO1, MTRF1, MUS81, MYH7B, MYO18A, N4BP2L2, NAPEPLD, NAPSA, NBPF1, NEK1, NEK9, NFYC, NHLRC2, NICN1, NISCH, NPHP1, NPIPA7, NSD3, NSUN6, NUDT6, NVL, OGG1, OMA1, OPHN1,
ORC4, OSGEPL1, PABPC1L, PAN2, PCDHGA6, PCID2, PCMTD2, PEX6, PGBD4, PHC1, PHF14, PIGF, PLAG1, PNISR, POGZ, POLG2, PREPL, PROX2, PTCD2, PTCD3, PTGR3, PTPDC1, PURA, PUS10, PUS7L,
PYROXD2, QRICH2, RABL2A, RABL2B, RAD52, RAD54B, RBM12B, RBM14, RBM4, RBM4B, RCBTB2, RCCD1, RCHY1, RPAP2, RPE, RSPH3, RUFY3, SANBR, SCAI, SCML2, SEC31B, SEMA4F, SENP8, SHOC1, SIKE1,
SIRT5, SLC13A4, SLC15A2, SLC23A3, SLC38A6, SLC60A2, SLX4IP, SMARCAD1, SMIM8, SMYD4, SNAPC3, SNRNP48, SPATA7, SPEF2, SPICE1, SPIN2B, SPIN3, STK36, STX16, SUPT20H, SUPT7L, SYCE2, TAF4, TAS2R5, TBC1D19,
TBC1D8B, TBCK, TCEANC, THAP2, THAP9, TIA1, TLR5, TMCO6, TMEM144, TMEM182, TMEM218, TMEM234, TMEM260, TP53BP1, TRA2A, TRAF1, TRANK1, TRIM52, TRMT10B, TRMT13, TRMT9B, TRPM7, TSPOAP1, TTC14, TTC21A,
TUBE1, UBN2, UPF3B, UQCC1, USP28, USP40, VPS8, WDR27, WDR6, XAF1, XPO1, XRRA1, XYLB, YIPF4, YJEFN3, YY2, ZBED8, ZBED8L, ZBTB1, ZBTB25, ZBTB26, ZBTB37, ZC3H14, ZFHX2, ZFP14,
ZFP62, ZFYVE16, ZKSCAN1, ZKSCAN3, ZKSCAN7, ZMAT1, ZMYM1, ZNF132, ZNF133, ZNF135, ZNF140, ZNF214, ZNF234, ZNF248, ZNF280D, ZNF283, ZNF285, ZNF302, ZNF320, ZNF334, ZNF347, ZNF37A, ZNF397, ZNF404, ZNF417,
ZNF445, ZNF454, ZNF471, ZNF493, ZNF506, ZNF518A, ZNF527, ZNF528, ZNF540, ZNF546, ZNF558, ZNF585A, ZNF585B, ZNF587, ZNF594, ZNF605, ZNF610, ZNF615, ZNF623, ZNF630, ZNF638, ZNF678, ZNF680, ZNF691, ZNF70,
ZNF718, ZNF776, ZNF780A, ZNF781, ZNF782, ZNF785, ZNF788P, ZNF793, ZNF808, ZNF81, ZNF814, ZNF841, ZNF846, ZNF862, ZNF891, ZNF91, ZRANB2, ZSCAN26, ZSCAN30
